microRNA set: RP11-12A1.1
Species: Homo sapiens
Database: miEAA, NPInter mature

microRNAs (4):
- hsa-miR-331-3p
- hsa-miR-339-5p
- hsa-miR-6893-3p
- hsa-miR-1249-3p
